# hyperprolinemia type 2

Organism: Saccharomyces cerevisiae S288C
Source: Alliance of Genome Resources disease annotations
Evidence codes: IEA electronic annotation

A hyperprolinemia that has material basis in homozygous or compound heterozygous mutation in the pyrroline-5-carboxylate dehydrogenase gene on chromosome 1p36.

Associated genes (1):
- PUT2 (1-pyrroline-5-carboxylate dehydrogenase): implicated via orthology, IEA based on ALDH4A1 (Hsa), Aldh4a1 (Mmu), P5cdh1 (Dme)

Identifier: DOID:0080543
Synonyms: 1 alpha pyrroline-5-carboxylate dehydrogenase deficiency; 1-pyrroline-5-carboxylate dehydrogenase deficiency; deficiency of pyrroline-5-carboxylate reductase; HPII; hyperprolinemia type II; HYRPRO2
Parent terms: is a autosomal recessive disease; is a hyperprolinemia
